Organism: Drosophila melanogaster
Source: Alliance of Genome Resources curated wild-type expression (part 1 of 3)

Genes expressed here (1150):
- Tace: (day 7 of adulthood, mass spec); (day 5 of adulthood, mass spec)
- Root: (day 5 of adulthood, mass spec); (day 7 of adulthood, mass spec)
- Fem-1: (day 7 of adulthood, mass spec); (day 5 of adulthood, mass spec)
- CG15356: (day 5 of adulthood, mass spec); (day 7 of adulthood, mass spec)
- Jarid2: (day 5 of adulthood, mass spec); (day 7 of adulthood, mass spec)
- dia: (day 5 of adulthood, mass spec); (day 7 of adulthood, mass spec)
- CG9300: (day 5 of adulthood, mass spec); (day 7 of adulthood, mass spec)
- Rsph4a: (day 5 of adulthood, mass spec); (day 7 of adulthood, mass spec)
- CG5543: (day 5 of adulthood, mass spec); (day 7 of adulthood, mass spec)
- Set1: (day 7 of adulthood, mass spec); (day 5 of adulthood, mass spec)
- CG30103: (day 5 of adulthood, mass spec); (day 7 of adulthood, mass spec)
- Sms: (day 7 of adulthood, mass spec); (day 5 of adulthood, mass spec)
- Taf6: (day 7 of adulthood, mass spec); (day 5 of adulthood, mass spec)
- colt: (day 7 of adulthood, mass spec); (day 5 of adulthood, mass spec)
- unc80 (uncoordinated 80): (day 7 of adulthood, mass spec); (day 5 of adulthood, mass spec)
- CG12861: (day 7 of adulthood, mass spec); (day 5 of adulthood, mass spec)
- CG31805: (day 5 of adulthood, mass spec); (day 7 of adulthood, mass spec)
- ds: (day 5 of adulthood, mass spec); (day 7 of adulthood, mass spec)
- CG14740: (day 7 of adulthood, mass spec); (day 5 of adulthood, mass spec)
- oxt: (day 5 of adulthood, mass spec); (day 7 of adulthood, mass spec)
- ATPsynE: (day 7 of adulthood, mass spec); (day 5 of adulthood, mass spec)
- JhI-26: (day 5 of adulthood, mass spec); (day 7 of adulthood, mass spec)
- PAN3: (day 5 of adulthood, mass spec); (day 7 of adulthood, mass spec)
- Fum1: (day 7 of adulthood, mass spec); (day 5 of adulthood, mass spec)
- Ptp10D: (day 5 of adulthood, mass spec); (day 7 of adulthood, mass spec)
- qtc: (day 5 of adulthood, mass spec); (day 7 of adulthood, mass spec)
- magu: (day 7 of adulthood, mass spec); (day 5 of adulthood, mass spec)
- ND-B22 (NADH dehydrogenase (ubiquinone) B22 subunit): (day 5 of adulthood, mass spec); (day 7 of adulthood, mass spec)
- CG13337: (day 5 of adulthood, mass spec); (day 7 of adulthood, mass spec)
- ND-B16.6: (day 7 of adulthood, mass spec); (day 5 of adulthood, mass spec)
- CG11883: (day 5 of adulthood, mass spec); (day 7 of adulthood, mass spec)
- Ca-Ma2d: (day 7 of adulthood, mass spec); (day 5 of adulthood, mass spec)
- CG14891: (day 7 of adulthood, mass spec); (day 5 of adulthood, mass spec)
- l(3)80Fj: (day 7 of adulthood, mass spec); (day 5 of adulthood, mass spec)
- lola: (day 7 of adulthood, mass spec); (day 5 of adulthood, mass spec)
- ctp: (day 7 of adulthood, mass spec); (day 5 of adulthood, mass spec)
- CG8476: (day 7 of adulthood, mass spec); (day 5 of adulthood, mass spec)
- CG1571: (day 7 of adulthood, mass spec); (day 5 of adulthood, mass spec)
- Msp300: (day 7 of adulthood, mass spec); (day 5 of adulthood, mass spec)
- PolE1: (day 7 of adulthood, mass spec); (day 5 of adulthood, mass spec)
- CG5937: (day 7 of adulthood, mass spec); (day 5 of adulthood, mass spec)
- CG9799: (day 5 of adulthood, mass spec); (day 7 of adulthood, mass spec)
- CG31872 (uncharacterized protein): (day 7 of adulthood, mass spec); (day 5 of adulthood, mass spec)
- Dhc1: (day 5 of adulthood, mass spec); (day 7 of adulthood, mass spec)
- CG5758: (day 7 of adulthood, mass spec); (day 5 of adulthood, mass spec)
- SoYb: (day 7 of adulthood, mass spec); (day 5 of adulthood, mass spec)
- SdhA: (day 5 of adulthood, mass spec); (day 7 of adulthood, mass spec)
- CG10462: (day 5 of adulthood, mass spec); (day 7 of adulthood, mass spec)
- CatB: (day 5 of adulthood, mass spec); (day 7 of adulthood, mass spec)
- Nepl3: (day 5 of adulthood, mass spec); (day 7 of adulthood, mass spec)
- wde: (day 7 of adulthood, mass spec); (day 5 of adulthood, mass spec)
- slgA (sluggish A): (day 7 of adulthood, mass spec); (day 5 of adulthood, mass spec)
- CG31029: (day 7 of adulthood, mass spec); (day 5 of adulthood, mass spec)
- CG7920: (day 7 of adulthood, mass spec); (day 5 of adulthood, mass spec)
- CG13326: (day 5 of adulthood, mass spec); (day 7 of adulthood, mass spec)
- CG11291: (day 5 of adulthood, mass spec); (day 7 of adulthood, mass spec)
- Bcat: (day 7 of adulthood, mass spec); (day 5 of adulthood, mass spec)
- CG9133: (day 7 of adulthood, mass spec); (day 5 of adulthood, mass spec)
- CG9263 (uncharacterized protein): (day 7 of adulthood, mass spec); (day 5 of adulthood, mass spec)
- Gpo3: (day 7 of adulthood, mass spec); (day 5 of adulthood, mass spec)
- CG9004: (day 7 of adulthood, mass spec); (day 5 of adulthood, mass spec)
- CG2124: (day 5 of adulthood, mass spec); (day 7 of adulthood, mass spec)
- Ca-alpha1T: (day 7 of adulthood, mass spec); (day 5 of adulthood, mass spec)
- CG6118: (day 5 of adulthood, mass spec); (day 7 of adulthood, mass spec)
- CG10996: (day 5 of adulthood, mass spec); (day 7 of adulthood, mass spec)
- Ets21C: (day 7 of adulthood, mass spec); (day 5 of adulthood, mass spec)
- spir: (day 5 of adulthood, mass spec); (day 7 of adulthood, mass spec)
- CG31391: (day 7 of adulthood, mass spec); (day 5 of adulthood, mass spec)
- CG17349: (day 5 of adulthood, mass spec); (day 7 of adulthood, mass spec)
- dj-1beta: (day 5 of adulthood, mass spec); (day 7 of adulthood, mass spec)
- Cep135 (Centrosomal protein 135kDa): (day 7 of adulthood, mass spec); (day 5 of adulthood, mass spec)
- CG9593 (uncharacterized protein): (day 5 of adulthood, mass spec); (day 7 of adulthood, mass spec)
- CG32820: (day 5 of adulthood, mass spec); (day 7 of adulthood, mass spec)
- CG15128: (day 7 of adulthood, mass spec); (day 5 of adulthood, mass spec)
- Mhcl: (day 5 of adulthood, mass spec); (day 7 of adulthood, mass spec)
- spen: (day 7 of adulthood, mass spec); (day 5 of adulthood, mass spec)
- Klp3A: (day 7 of adulthood, mass spec); (day 5 of adulthood, mass spec)
- Lpt: (day 7 of adulthood, mass spec); (day 5 of adulthood, mass spec)
- gukh: (day 5 of adulthood, mass spec); (day 7 of adulthood, mass spec)
- ND-24: (day 5 of adulthood, mass spec); (day 7 of adulthood, mass spec)
- spdo (sanpodo): (day 5 of adulthood, mass spec); (day 7 of adulthood, mass spec)
- ana1: (day 7 of adulthood, mass spec); (day 5 of adulthood, mass spec)
- CkIIalpha: (day 5 of adulthood, mass spec); (day 7 of adulthood, mass spec)
- vap (vacuolar peduncle): (day 7 of adulthood, mass spec); (day 5 of adulthood, mass spec)
- CG13251 (uncharacterized protein): (day 7 of adulthood, mass spec); (day 5 of adulthood, mass spec)
- RpS14b: (day 7 of adulthood, mass spec); (day 5 of adulthood, mass spec)
- Ufl1: (day 5 of adulthood, mass spec); (day 7 of adulthood, mass spec)
- sno: (day 7 of adulthood, mass spec); (day 5 of adulthood, mass spec)
- CG9406: (day 7 of adulthood, mass spec); (day 5 of adulthood, mass spec)
- Grp170 (Grp170 co-chaperone): (day 7 of adulthood, mass spec); (day 5 of adulthood, mass spec)
- His4r: (day 7 of adulthood, mass spec); (day 5 of adulthood, mass spec)
- Psa: (day 7 of adulthood, mass spec); (day 5 of adulthood, mass spec)
- CG18130 (uncharacterized protein): (day 5 of adulthood, mass spec); (day 7 of adulthood, mass spec)
- Pif1B: (day 5 of adulthood, mass spec); (day 7 of adulthood, mass spec)
- Rtnl1 (Reticulon-like1): (day 7 of adulthood, mass spec); (day 5 of adulthood, mass spec)
- CG32445: (day 5 of adulthood, mass spec); (day 7 of adulthood, mass spec)
- S-Lap8: (day 7 of adulthood, mass spec); (day 5 of adulthood, mass spec)
- Ak3: (day 5 of adulthood, mass spec); (day 7 of adulthood, mass spec)
- rempA: (day 5 of adulthood, mass spec); (day 7 of adulthood, mass spec)
- ATPsyndelta: (day 5 of adulthood, mass spec); (day 7 of adulthood, mass spec)
- CG10333: (day 5 of adulthood, mass spec); (day 7 of adulthood, mass spec)
- DJ-1alpha: (day 7 of adulthood, mass spec); (day 5 of adulthood, mass spec)
- Ir52c: (day 5 of adulthood, mass spec); (day 7 of adulthood, mass spec)
- CG32686: (day 7 of adulthood, mass spec); (day 5 of adulthood, mass spec)
- Ac13E: (day 5 of adulthood, mass spec); (day 7 of adulthood, mass spec)
- ND-SGDH (NADH dehydrogenase (ubiquinone) SGDH subunit): (day 7 of adulthood, mass spec); (day 5 of adulthood, mass spec)
- CG1638: (day 5 of adulthood, mass spec); (day 7 of adulthood, mass spec)
- Tig: (day 5 of adulthood, mass spec); (day 7 of adulthood, mass spec)
- Dys: (day 7 of adulthood, mass spec); (day 5 of adulthood, mass spec)
- Mul1: (day 5 of adulthood, mass spec); (day 7 of adulthood, mass spec)
- CHES-1-like: (day 7 of adulthood, mass spec); (day 5 of adulthood, mass spec)
- Arts: (day 5 of adulthood, mass spec); (day 7 of adulthood, mass spec)
- COX6AL: (day 5 of adulthood, mass spec); (day 7 of adulthood, mass spec)
- Inx5: (day 5 of adulthood, mass spec); (day 7 of adulthood, mass spec)
- Dhc93AB: (day 5 of adulthood, mass spec); (day 7 of adulthood, mass spec)
- alien: (day 5 of adulthood, mass spec); (day 7 of adulthood, mass spec)
- CG6650: (day 7 of adulthood, mass spec); (day 5 of adulthood, mass spec)
- PI31 (Proteasome inhibitor 31 kDa): (day 7 of adulthood, mass spec); (day 5 of adulthood, mass spec)
- CG15186: (day 7 of adulthood, mass spec); (day 5 of adulthood, mass spec)
- SMC6: (day 5 of adulthood, mass spec); (day 7 of adulthood, mass spec)
- Tektin-A: (day 7 of adulthood, mass spec); (day 5 of adulthood, mass spec)
- Hel89B: (day 5 of adulthood, mass spec); (day 7 of adulthood, mass spec)
- sta (stubarista): (day 7 of adulthood, mass spec); (day 5 of adulthood, mass spec)
- ATPsynF: (day 7 of adulthood, mass spec); (day 5 of adulthood, mass spec)
- Mical: (day 7 of adulthood, mass spec); (day 5 of adulthood, mass spec)
- ND-B17: (day 5 of adulthood, mass spec); (day 7 of adulthood, mass spec)
- SMC3: (day 5 of adulthood, mass spec); (day 7 of adulthood, mass spec)
- CG14073: (day 7 of adulthood, mass spec); (day 5 of adulthood, mass spec)
- CG30110: (day 5 of adulthood, mass spec); (day 7 of adulthood, mass spec)
- ck: (day 5 of adulthood, mass spec); (day 7 of adulthood, mass spec)
- Fhos: (day 7 of adulthood, mass spec); (day 5 of adulthood, mass spec)
- CG17140: (day 7 of adulthood, mass spec); (day 5 of adulthood, mass spec)
- Cat: (day 5 of adulthood, mass spec); (day 7 of adulthood, mass spec)
- CG43795: (day 5 of adulthood, mass spec); (day 7 of adulthood, mass spec)
- CG12860: (day 5 of adulthood, mass spec); (day 7 of adulthood, mass spec)
- subdued: (day 5 of adulthood, mass spec); (day 7 of adulthood, mass spec)
- puf: (day 7 of adulthood, mass spec); (day 5 of adulthood, mass spec)
- Cad86C (Cadherin 86C): (day 5 of adulthood, mass spec); (day 7 of adulthood, mass spec)
- rg: (day 5 of adulthood, mass spec); (day 7 of adulthood, mass spec)
- Kdm2: (day 5 of adulthood, mass spec); (day 7 of adulthood, mass spec)
- CG14325: (day 7 of adulthood, mass spec); (day 5 of adulthood, mass spec)
- Dna2: (day 5 of adulthood, mass spec); (day 7 of adulthood, mass spec)
- betaTub60D: (day 5 of adulthood, mass spec); (day 7 of adulthood, mass spec)
- CG32206: (day 7 of adulthood, mass spec); (day 5 of adulthood, mass spec)
- MBD-R2: (day 7 of adulthood, mass spec); (day 5 of adulthood, mass spec)
- blow: (day 5 of adulthood, mass spec); (day 7 of adulthood, mass spec)
- mAChR-B: (day 7 of adulthood, mass spec); (day 5 of adulthood, mass spec)
- CG8036: (day 7 of adulthood, mass spec); (day 5 of adulthood, mass spec)
- ft: (day 5 of adulthood, mass spec); (day 7 of adulthood, mass spec)
- Mrp5: (day 7 of adulthood, mass spec); (day 5 of adulthood, mass spec)
- lap: (day 5 of adulthood, mass spec); (day 7 of adulthood, mass spec)
- ScsbetaA: (day 5 of adulthood, mass spec); (day 7 of adulthood, mass spec)
- Patronin: (day 7 of adulthood, mass spec); (day 5 of adulthood, mass spec)
- Pex1: (day 5 of adulthood, mass spec); (day 7 of adulthood, mass spec)
- CG3610: (day 5 of adulthood, mass spec); (day 7 of adulthood, mass spec)
- PAPLA1: (day 7 of adulthood, mass spec); (day 5 of adulthood, mass spec)
- gudu: (day 7 of adulthood, mass spec); (day 5 of adulthood, mass spec)
- CG13917: (day 7 of adulthood, mass spec); (day 5 of adulthood, mass spec)
- hiw: (day 5 of adulthood, mass spec); (day 7 of adulthood, mass spec)
- zormin: (day 7 of adulthood, mass spec); (day 5 of adulthood, mass spec)
- CG1640: (day 5 of adulthood, mass spec); (day 7 of adulthood, mass spec)
- Adh: (day 5 of adulthood, mass spec); (day 7 of adulthood, mass spec)
- RyR (Ryanodine receptor): (day 5 of adulthood, mass spec); (day 7 of adulthood, mass spec)
- CG4669: (day 7 of adulthood, mass spec); (day 5 of adulthood, mass spec)
- Hsp83: (day 7 of adulthood, mass spec); (day 5 of adulthood, mass spec)
- CG12325: (day 5 of adulthood, mass spec); (day 7 of adulthood, mass spec)
- betaTub97EF: (day 7 of adulthood, mass spec); (day 5 of adulthood, mass spec)
- alphaTub84B: (day 5 of adulthood, mass spec); (day 7 of adulthood, mass spec)
- nub: (day 5 of adulthood, mass spec); (day 7 of adulthood, mass spec)
- velo: (day 7 of adulthood, mass spec); (day 5 of adulthood, mass spec)
- Obsc: (day 5 of adulthood, mass spec); (day 7 of adulthood, mass spec)
- ksr: (day 5 of adulthood, mass spec); (day 7 of adulthood, mass spec)
- UQCR-C1: (day 5 of adulthood, mass spec); (day 7 of adulthood, mass spec)
- CG31381: (day 5 of adulthood, mass spec); (day 7 of adulthood, mass spec)
- CG5071: (day 5 of adulthood, mass spec); (day 7 of adulthood, mass spec)
- CG3216: (day 7 of adulthood, mass spec); (day 5 of adulthood, mass spec)
- DUBAI: (day 7 of adulthood, mass spec); (day 5 of adulthood, mass spec)
- CG6180 (uncharacterized protein): (day 7 of adulthood, mass spec); (day 5 of adulthood, mass spec)
- CG31797: (day 7 of adulthood, mass spec); (day 5 of adulthood, mass spec)
- indra: (day 5 of adulthood, mass spec); (day 7 of adulthood, mass spec)
- Indy-2: (day 5 of adulthood, mass spec); (day 7 of adulthood, mass spec)
- Rpn2: (day 5 of adulthood, mass spec); (day 7 of adulthood, mass spec)
- Best1: (day 7 of adulthood, mass spec); (day 5 of adulthood, mass spec)
- CG3335: (day 5 of adulthood, mass spec); (day 7 of adulthood, mass spec)
- ValRS-m (Valyl-tRNA synthetase, mitochondrial): (day 5 of adulthood, mass spec); (day 7 of adulthood, mass spec)
- Su(var)3-3: (day 7 of adulthood, mass spec); (day 5 of adulthood, mass spec)
- Nurf-38: (day 5 of adulthood, mass spec); (day 7 of adulthood, mass spec)
- Hsc70-4: (day 5 of adulthood, mass spec); (day 7 of adulthood, mass spec)
- UQCR-C2 (Ubiquinol-cytochrome c reductase core protein 2): (day 7 of adulthood, mass spec); (day 5 of adulthood, mass spec)
- ATP7: (day 7 of adulthood, mass spec); (day 5 of adulthood, mass spec)
- CG1674: (day 7 of adulthood, mass spec); (day 5 of adulthood, mass spec)
- CG1750: (day 7 of adulthood, mass spec); (day 5 of adulthood, mass spec)
- boly (borrelly): (day 5 of adulthood, mass spec); (day 7 of adulthood, mass spec)
- Pkn: (day 7 of adulthood, mass spec); (day 5 of adulthood, mass spec)
- Pp2C1: (day 5 of adulthood, mass spec); (day 7 of adulthood, mass spec)
- Hem: (day 7 of adulthood, mass spec); (day 5 of adulthood, mass spec)
- ms(2)34Fe: (day 5 of adulthood, mass spec); (day 7 of adulthood, mass spec)
- CG17118: (day 5 of adulthood, mass spec); (day 7 of adulthood, mass spec)
- ocn: (day 7 of adulthood, mass spec); (day 5 of adulthood, mass spec)
- Ice1: (day 5 of adulthood, mass spec); (day 7 of adulthood, mass spec)
- Idh3b: (day 7 of adulthood, mass spec); (day 5 of adulthood, mass spec)
- a5: (day 5 of adulthood, mass spec); (day 7 of adulthood, mass spec)
- Cyt-c1L: (day 7 of adulthood, mass spec); (day 5 of adulthood, mass spec)
- CG2691: (day 5 of adulthood, mass spec); (day 7 of adulthood, mass spec)
- CG4546: (day 7 of adulthood, mass spec); (day 5 of adulthood, mass spec)
- Hsp70Bc (Heat shock protein 70 Bc): (day 7 of adulthood, mass spec); (day 5 of adulthood, mass spec)
- uri: (day 5 of adulthood, mass spec); (day 7 of adulthood, mass spec)
- ci: (day 7 of adulthood, mass spec); (day 5 of adulthood, mass spec)
- RhoGEF64C: (day 7 of adulthood, mass spec); (day 5 of adulthood, mass spec)
- Cul3: (day 5 of adulthood, mass spec); (day 7 of adulthood, mass spec)
- Cyp4d14: (day 7 of adulthood, mass spec); (day 5 of adulthood, mass spec)
- Pi3K68D: (day 7 of adulthood, mass spec); (day 5 of adulthood, mass spec)
- Nepl7: (day 7 of adulthood, mass spec); (day 5 of adulthood, mass spec)
- Smurf: (day 7 of adulthood, mass spec); (day 5 of adulthood, mass spec)
- bbg: (day 5 of adulthood, mass spec); (day 7 of adulthood, mass spec)
- Gapvd1: (day 7 of adulthood, mass spec); (day 5 of adulthood, mass spec)
- l(2)k09022: (day 5 of adulthood, mass spec); (day 7 of adulthood, mass spec)
- msk: (day 5 of adulthood, mass spec); (day 7 of adulthood, mass spec)
- inaC (inactivation no afterpotential C): (day 5 of adulthood, mass spec); (day 7 of adulthood, mass spec)
- Ets65A: (day 7 of adulthood, mass spec); (day 5 of adulthood, mass spec)
- Tep4: (day 7 of adulthood, mass spec); (day 5 of adulthood, mass spec)
- pum: (day 5 of adulthood, mass spec); (day 7 of adulthood, mass spec)
- Ehbp1: (day 5 of adulthood, mass spec); (day 7 of adulthood, mass spec)
- Ak2: (day 5 of adulthood, mass spec); (day 7 of adulthood, mass spec)
- ND-42: (day 7 of adulthood, mass spec); (day 5 of adulthood, mass spec)
- LManV: (day 7 of adulthood, mass spec); (day 5 of adulthood, mass spec)
- grn: (day 5 of adulthood, mass spec); (day 7 of adulthood, mass spec)
- CG13243: (day 5 of adulthood, mass spec); (day 7 of adulthood, mass spec)
- Fum2: (day 5 of adulthood, mass spec); (day 7 of adulthood, mass spec)
- CG9313: (day 7 of adulthood, mass spec); (day 5 of adulthood, mass spec)
- CG7387: (day 5 of adulthood, mass spec); (day 7 of adulthood, mass spec)
- porin: (day 5 of adulthood, mass spec); (day 7 of adulthood, mass spec)
- Nbr (Nibbler): (day 7 of adulthood, mass spec); (day 5 of adulthood, mass spec)
- Ppi1: (day 7 of adulthood, mass spec); (day 5 of adulthood, mass spec)
- Mipp1 (Multiple inositol polyphosphate phosphatase 1): (day 5 of adulthood, mass spec); (day 7 of adulthood, mass spec)
- RecQ5: (day 5 of adulthood, mass spec); (day 7 of adulthood, mass spec)
- Lztr1: (day 7 of adulthood, mass spec); (day 5 of adulthood, mass spec)
- CG32681: (day 7 of adulthood, mass spec); (day 5 of adulthood, mass spec)
- Crtp: (day 5 of adulthood, mass spec); (day 7 of adulthood, mass spec)
- CG1801: (day 7 of adulthood, mass spec); (day 5 of adulthood, mass spec)
- Fur1: (day 5 of adulthood, mass spec); (day 7 of adulthood, mass spec)
- Dnah3: (day 7 of adulthood, mass spec); (day 5 of adulthood, mass spec)
- CG11060: (day 5 of adulthood, mass spec); (day 7 of adulthood, mass spec)
- GM130: (day 5 of adulthood, mass spec); (day 7 of adulthood, mass spec)
- CG30377: (day 7 of adulthood, mass spec); (day 5 of adulthood, mass spec)
- Ube4B: (day 7 of adulthood, mass spec); (day 5 of adulthood, mass spec)
- SdhAL: (day 7 of adulthood, mass spec); (day 5 of adulthood, mass spec)
- CG12502: (day 7 of adulthood, mass spec); (day 5 of adulthood, mass spec)
- sut4: (day 7 of adulthood, mass spec); (day 5 of adulthood, mass spec)
- shot: (day 7 of adulthood, mass spec); (day 5 of adulthood, mass spec)
- tea (telomere ends associated): (day 7 of adulthood, mass spec); (day 5 of adulthood, mass spec)
- PhKgamma: (day 5 of adulthood, mass spec); (day 7 of adulthood, mass spec)
- Gle1: (day 7 of adulthood, mass spec); (day 5 of adulthood, mass spec)
- CG13409: (day 7 of adulthood, mass spec); (day 5 of adulthood, mass spec)
- Hsp60B: (day 7 of adulthood, mass spec); (day 5 of adulthood, mass spec)
- Ucp4C: (day 7 of adulthood, mass spec); (day 5 of adulthood, mass spec)
- Cdlc2: (day 7 of adulthood, mass spec); (day 5 of adulthood, mass spec)
- CG4286: (day 7 of adulthood, mass spec); (day 5 of adulthood, mass spec)
- lace: (day 7 of adulthood, mass spec); (day 5 of adulthood, mass spec)
- LeuRS-m: (day 7 of adulthood, mass spec); (day 5 of adulthood, mass spec)
- CG32081: (day 7 of adulthood, mass spec); (day 5 of adulthood, mass spec)
- Ten-m: (day 5 of adulthood, mass spec); (day 7 of adulthood, mass spec)
- CG33791: (day 5 of adulthood, mass spec); (day 7 of adulthood, mass spec)
- spz3: (day 5 of adulthood, mass spec); (day 7 of adulthood, mass spec)
- CG42450: (day 7 of adulthood, mass spec); (day 5 of adulthood, mass spec)
- rush: (day 5 of adulthood, mass spec); (day 7 of adulthood, mass spec)
- CG17377: (day 7 of adulthood, mass spec); (day 5 of adulthood, mass spec)
- Hsp68: (day 7 of adulthood, mass spec); (day 5 of adulthood, mass spec)
- CG3631: (day 5 of adulthood, mass spec); (day 7 of adulthood, mass spec)
- Hex-t2: (day 7 of adulthood, mass spec); (day 5 of adulthood, mass spec)
- Adk1: (day 7 of adulthood, mass spec); (day 5 of adulthood, mass spec)
- Ppn: (day 7 of adulthood, mass spec); (day 5 of adulthood, mass spec)
- DIP2: (day 7 of adulthood, mass spec); (day 5 of adulthood, mass spec)
- l(2)k14505: (day 5 of adulthood, mass spec); (day 7 of adulthood, mass spec)
- sif: (day 7 of adulthood, mass spec); (day 5 of adulthood, mass spec)
- RhoGAP1A: (day 5 of adulthood, mass spec); (day 7 of adulthood, mass spec)
- NaCP60E: (day 5 of adulthood, mass spec); (day 7 of adulthood, mass spec)
- Trpm: (day 5 of adulthood, mass spec); (day 7 of adulthood, mass spec)
- stmA: (day 5 of adulthood, mass spec); (day 7 of adulthood, mass spec)
- CG13330: (day 5 of adulthood, mass spec); (day 7 of adulthood, mass spec)
- GCC185: (day 7 of adulthood, mass spec); (day 5 of adulthood, mass spec)
- GC2: (day 7 of adulthood, mass spec); (day 5 of adulthood, mass spec)
- ND-ASHI: (day 7 of adulthood, mass spec); (day 5 of adulthood, mass spec)
- Megf8: (day 5 of adulthood, mass spec); (day 7 of adulthood, mass spec)
- IntS11: (day 5 of adulthood, mass spec); (day 7 of adulthood, mass spec)
- gskt: (day 7 of adulthood, mass spec); (day 5 of adulthood, mass spec)
- Nlg4: (day 5 of adulthood, mass spec); (day 7 of adulthood, mass spec)
- CG11109: (day 5 of adulthood, mass spec); (day 7 of adulthood, mass spec)
- Vps51 (Vacuolar protein sorting 51): (day 7 of adulthood, mass spec); (day 5 of adulthood, mass spec)
- CG8642: (day 7 of adulthood, mass spec); (day 5 of adulthood, mass spec)
- Rab3-GAP: (day 7 of adulthood, mass spec); (day 5 of adulthood, mass spec)
- CG12155: (day 7 of adulthood, mass spec); (day 5 of adulthood, mass spec)
- CG3339: (day 5 of adulthood, mass spec); (day 7 of adulthood, mass spec)
- btv: (day 7 of adulthood, mass spec); (day 5 of adulthood, mass spec)
- Nep7 (Neprilysin 7): (day 5 of adulthood, mass spec); (day 7 of adulthood, mass spec)
- Rsph3 (Radial spoke head protein 3): (day 7 of adulthood, mass spec); (day 5 of adulthood, mass spec)
- Sfxn1-3 (Sideroflexin 1/3): (day 5 of adulthood, mass spec); (day 7 of adulthood, mass spec)
- CG7115: (day 5 of adulthood, mass spec); (day 7 of adulthood, mass spec)
- CG7536: (day 5 of adulthood, mass spec); (day 7 of adulthood, mass spec)
- CG14355: (day 7 of adulthood, mass spec); (day 5 of adulthood, mass spec)
- CG6015: (day 7 of adulthood, mass spec); (day 5 of adulthood, mass spec)
- SdhBL: (day 5 of adulthood, mass spec); (day 7 of adulthood, mass spec)
- CG10359: (day 7 of adulthood, mass spec); (day 5 of adulthood, mass spec)
- MCPH1 (Microcephalin): (day 7 of adulthood, mass spec); (day 5 of adulthood, mass spec)
- tilB: (adult stage, in situ reporter) PMID:20215474
- His3:CG31613: (day 5 of adulthood, mass spec); (day 7 of adulthood, mass spec)
- nompC: (day 7 of adulthood, mass spec); (day 5 of adulthood, mass spec)
- Khc: (day 5 of adulthood, mass spec); (day 7 of adulthood, mass spec)
- mRpL24: (day 5 of adulthood, mass spec); (day 7 of adulthood, mass spec)
- CG8545: (day 7 of adulthood, mass spec); (day 5 of adulthood, mass spec)
- CG7264: (day 5 of adulthood, mass spec); (day 7 of adulthood, mass spec)
- SMC2: (day 5 of adulthood, mass spec); (day 7 of adulthood, mass spec)
- CG46025: (day 5 of adulthood, mass spec); (day 7 of adulthood, mass spec)
- CG33170: (day 5 of adulthood, mass spec); (day 7 of adulthood, mass spec)
- Eato: (day 5 of adulthood, mass spec); (day 7 of adulthood, mass spec)
- kl-3: (day 7 of adulthood, mass spec); (day 5 of adulthood, mass spec)
- ko (knockout): (day 5 of adulthood, mass spec); (day 7 of adulthood, mass spec)
- mtgo: (day 5 of adulthood, mass spec); (day 7 of adulthood, mass spec)
- Usp5: (day 7 of adulthood, mass spec); (day 5 of adulthood, mass spec)
- Lrpprc2: (day 7 of adulthood, mass spec); (day 5 of adulthood, mass spec)
- Ir75d: (day 5 of adulthood, mass spec); (day 7 of adulthood, mass spec)
- CG31183: (day 5 of adulthood, mass spec); (day 7 of adulthood, mass spec)
- CG14183: (day 7 of adulthood, mass spec); (day 5 of adulthood, mass spec)
- Sod2: (day 5 of adulthood, mass spec); (day 7 of adulthood, mass spec)
- CG11018: (day 7 of adulthood, mass spec); (day 5 of adulthood, mass spec)
- cal1: (day 7 of adulthood, mass spec); (day 5 of adulthood, mass spec)
- Grip163: (day 5 of adulthood, mass spec); (day 7 of adulthood, mass spec)
- mip120: (day 7 of adulthood, mass spec); (day 5 of adulthood, mass spec)
- Got1: (day 7 of adulthood, mass spec); (day 5 of adulthood, mass spec)
- Actbeta: (day 5 of adulthood, mass spec); (day 7 of adulthood, mass spec)
- CG3788: (day 5 of adulthood, mass spec); (day 7 of adulthood, mass spec)
- Pi3K59F: (day 7 of adulthood, mass spec); (day 5 of adulthood, mass spec)
- COX6B: (day 5 of adulthood, mass spec); (day 7 of adulthood, mass spec)
- ND-B15: (day 7 of adulthood, mass spec); (day 5 of adulthood, mass spec)
- nsl1: (day 7 of adulthood, mass spec); (day 5 of adulthood, mass spec)
- Acp36DE: (day 5 of adulthood, mass spec); (day 7 of adulthood, mass spec)
- CG14221: (day 7 of adulthood, mass spec); (day 5 of adulthood, mass spec)
- CG8414: (day 7 of adulthood, mass spec); (day 5 of adulthood, mass spec)
- Snx1: (day 7 of adulthood, mass spec); (day 5 of adulthood, mass spec)
- CG33489: (day 5 of adulthood, mass spec); (day 7 of adulthood, mass spec)
- CG6262 (uncharacterized protein): (day 7 of adulthood, mass spec); (day 5 of adulthood, mass spec)
- Apoltp: (day 5 of adulthood, mass spec); (day 7 of adulthood, mass spec)
- CG43755: (day 7 of adulthood, mass spec); (day 5 of adulthood, mass spec)
- Act5C: (day 7 of adulthood, mass spec); (day 5 of adulthood, mass spec)
- smash: (day 5 of adulthood, mass spec); (day 7 of adulthood, mass spec)
- CG7766: (day 5 of adulthood, mass spec); (day 7 of adulthood, mass spec)
- ACC: (day 7 of adulthood, mass spec); (day 5 of adulthood, mass spec)
- Spg7: (day 5 of adulthood, mass spec); (day 7 of adulthood, mass spec)
- Gint3: (day 7 of adulthood, mass spec); (day 5 of adulthood, mass spec)
- CG31533: (day 5 of adulthood, mass spec); (day 7 of adulthood, mass spec)
- l(2)03659: (day 7 of adulthood, mass spec); (day 5 of adulthood, mass spec)
- Tet: (day 7 of adulthood, mass spec); (day 5 of adulthood, mass spec)
- Piezo: (day 5 of adulthood, mass spec); (day 7 of adulthood, mass spec)
- Ca-alpha1D: (day 5 of adulthood, mass spec); (day 7 of adulthood, mass spec)
- S-Lap7: (day 7 of adulthood, mass spec); (day 5 of adulthood, mass spec)
- sesB: (day 5 of adulthood, mass spec); (day 7 of adulthood, mass spec)
- CG5265: (day 5 of adulthood, mass spec); (day 7 of adulthood, mass spec)
- und (uninitiated): (day 7 of adulthood, mass spec); (day 5 of adulthood, mass spec)
- CG31115: (day 5 of adulthood, mass spec); (day 7 of adulthood, mass spec)
- CG32488: (day 7 of adulthood, mass spec); (day 5 of adulthood, mass spec)
- CLIP-190: (day 5 of adulthood, mass spec); (day 7 of adulthood, mass spec)
- CG3626: (day 5 of adulthood, mass spec); (day 7 of adulthood, mass spec)
- ppk3: (day 7 of adulthood, mass spec); (day 5 of adulthood, mass spec)
- CG6040: (day 5 of adulthood, mass spec); (day 7 of adulthood, mass spec)
- CG14692 (uncharacterized protein): (day 5 of adulthood, mass spec); (day 7 of adulthood, mass spec)
- EloB (Elongin B): (day 5 of adulthood, mass spec); (day 7 of adulthood, mass spec)
- CG10969: (day 5 of adulthood, mass spec); (day 7 of adulthood, mass spec)
- CG1233: (day 5 of adulthood, mass spec); (day 7 of adulthood, mass spec)
- trpl: (day 7 of adulthood, mass spec); (day 5 of adulthood, mass spec)
- CG15705: (day 7 of adulthood, mass spec); (day 5 of adulthood, mass spec)
- CoRest: (day 7 of adulthood, mass spec); (day 5 of adulthood, mass spec)
- CkIalpha: (day 7 of adulthood, mass spec); (day 5 of adulthood, mass spec)
- sle (slender lobes): (day 7 of adulthood, mass spec); (day 5 of adulthood, mass spec)
- CG1979: (day 7 of adulthood, mass spec); (day 5 of adulthood, mass spec)
- Galphai: (day 5 of adulthood, mass spec); (day 7 of adulthood, mass spec)
- vig: (day 7 of adulthood, mass spec); (day 5 of adulthood, mass spec)
- Argk1: (day 5 of adulthood, mass spec); (day 7 of adulthood, mass spec)
- CG30429 (uncharacterized protein): (day 7 of adulthood, mass spec); (day 5 of adulthood, mass spec)
- pita: (day 5 of adulthood, mass spec); (day 7 of adulthood, mass spec)
- Gdh: (day 5 of adulthood, mass spec); (day 7 of adulthood, mass spec)
- Cul2: (day 5 of adulthood, mass spec); (day 7 of adulthood, mass spec)
- Pglym87: (day 5 of adulthood, mass spec); (day 7 of adulthood, mass spec)

Structure: spermatozoon
A mature, haploid male gamete.
Identifier: FBbt:00004954
Synonyms: sperm
Parent terms: is a gamete; is a male germline cell; part of testis
